# denticle field

Organism: Drosophila melanogaster
Source: FlyBase phenotype annotations (phenotypic class, or the anatomical structure affected)

Region of embryonic and larval ventral cuticle that displays denticle belts. It develops from the denticle field primordium.

Genes whose perturbation gives this phenotype (11):
- pip (pipe): pip<2> (maternal effect, somatic clone) PMID:16049108
- pygo (pygopus): pygo<S123> (embryonic stage, maternal effect) PMID:26312500
- zip (zipper): zip<1> PMID:16890930
- yrt (yurt): yrt<75> (embryonic stage) PMID:30082297
- sgg (shaggy): sgg<M11> (embryonic stage) PMID:25848770
- dsh (dishevelled): dsh<3> (embryonic stage, maternal effect) PMID:25848770
- wg (wingless): wg<l-17> PMID:16226242; wg<l-8> (embryonic stage) PMID:25848770
- arr (arrow): arr<2> (embryonic stage) PMID:25848770
- Chi (Chip): Chi<e5.5> (embryonic stage, maternal effect) PMID:26312500
- Ssdp (Sequence-specific single-stranded DNA-binding protein): Ssdp<L7> (embryonic stage, maternal effect) PMID:26312500
- arm (armadillo): arm<F1α> (embryonic stage, maternal effect) PMID:25848770; arm<2> (embryonic stage) PMID:25848770

Further genes annotated to more specific terms (234):
14-3-3zeta, 3R-196-22, 5-HT2A, abd-A, Abd-B, Abd-B::Dfd, AMPKalpha, Antp, Antp::Ubx, aos, Apc2, ApepP, aPKC, Asx, Axn, bcd, bch, bek, Blimp-1, botv, brh, brk, btz, cact, Cbl,
Cdk4, Cf2, ci, cic, cnc, cora, cos, Cow, CrebA, cri, csw, CtBP, CycE, cype, D, DCP2, Delta, dia, disp, dlp, dome, dpp, ds, Dsp1, ea,
ebi, ed, Egfr, egh, emc, en, en::ftz, en::ftz::Mmus\En1, eve, exd, exu, eya, f, flz, fng, frc, frtz, fs(2)mel2, fs(2)mel4, ftz, ftz-f1, fu, Galphao, gammaCOP, gd,
Ge-1, gl(2R)18-14, gl(2R)243-17, gl(2R)279-37, grh, gro, gsb, gsb-n, gt, Gug, gus, Hakai, hb, HDAC1, hh, hkb, Hmgcr, hop, hry, Hsc70-4, hth, ihog, Ino80, inv, jv,
kis, kkv, kni, knk, Kr, l(2)dtl, l(2)gd1, l(2)gl, l(3)88EFh, lilli, lin, lncRNA:marge, Mad, mam, Mcr, Med, Megf8, mid, mmy, mwh, Myd88, nanos, NAT1, nej, nkd,
nmo, Nmt, Notum, oc, odd, opa, osa, Osi6, Osi7, Ostgamma, otk, ovo, pan, par-1, pav, pbl, Pc, pck, pnt, pnut, por, prd, Psc, ptc, Ptip,
puc, pyd, qs, Raf, raw, rho, Rho1, rib, rl, rtv, run, S, Sb, sbb, Sce, Scr, scw, Sec24CD, Sec61alpha, Sec61beta, sel, Ser, sev, sfl, sgl,
sha, Shc, shf, shn, sic, sim, sll, slp1, slp2, smo, sn, sna, sog, sotv, SoxN, spi, Spt5, sqh, Src64B, ssh, Stat92E, stc, stf, stg, stmA,
stout, Su(dpp)YE10, Su(dpp)YE2, Su(dpp)YE5, swa, Syx1A, Taldo, tamo, tara, thr, tkv, tld, tor, trk, Trl, trx, tsh, tsl, ttv, tum, Ubx, vah, vcg, vib, vri,
vvl, wls, wol, wor, X-100-6, X-63-3, X-97-26, y, zen

Identifier: FBbt:00016012
Parent terms: is a trichome field; is a ventral ectoderm derivative; part of embryonic/larval cuticle
Child terms with annotated genes: ventral denticle belt (242)
